Compound: Dilantin sodium
Species: Homo sapiens
Database: DSigDB
Evidence: PubChem bioassay activity

Targets (1):
- CTDSP1 (CTD small phosphatase 1)
